Organism: Caenorhabditis elegans
Source: WormEnrichr library GO Biological Process AutoRIF
Set type: genes linked to the term through PubMed papers that mention both

Genes (93):
age-1 akt-1 ari-1.1 ark-1 blmp-1 cdk-2 cdk-4 ced-10 ced-13 clec-4 clec-67 cog-1 cyb-3 cyd-1 cye-1 cyp-35B1 daf-12 daf-16 daf-2 daf-36 daf-6 dbl-1 dhs-16 dre-1 dsh-1
egl-15 egl-38 egl-43 egl-46 elt-2 elt-7 emr-1 eor-1 erm-1 ets-4 F15E6.3 fbl-1 flp-18 fox-1 gck-1 gld-1 gld-4 hcf-1 hlh-6 hpl-2 hsd-1 hsf-1 lag-2 let-2 let-23
let-60 lin-11 lin-12 lin-17 lin-18 lin-29 lin-3 lin-35 lin-39 lip-1 lit-1 lys-1 lys-2 mes-4 mig-17 mig-18 mul-1 nhr-25 nhr-67 npr-4 npr-5 pax-2 pha-1 pha-4 pmk-2
prkl-1 rab-5 rbpl-1 rrf-1 slr-2 sod-3 sup-12 sup-35 sup-36 sup-37 ubc-18 unc-115 unc-5 unc-53 vang-1 wts-1 zen-4 zmp-1

Gene set: regulation of organ growth (GO:0046620)
